# ZNF560 (zinc finger protein 560)

Organism: Homo sapiens
Source: ChEA3 tissue library, colon
Content: genes co-expressed with the factor in samples of this tissue

Co-expressed genes (300):
TEX28 RP3-477O4.5 DRC11L ADCY10 C20orf173 AL590763.5 PLK5 FABP12 DNAH2 HIPK4 CPLX4 IL12RB2 GPR156 NUP210L FKBP14 SCN11A ANKRD26P1 CFAP58 TTC41P SLC22A24 GOLGA6D CCDC62 GS1-124K5.2 GOLGA6A RP11-147I3.1
RSPH10B2 TEKT3 SPMAP1 ALLC RP11-169D4.3 DNAI2 ZFR2 FNDC7 OR2C1 DNAH10OS SLC22A10 SPAG6 GARIN5B CATSPERD PCDHA1 DNAH10 TNFRSF10D ASB10 CTB-164L20.1 SPINK8 MSH4 GAGE10 CHIAP3 SPATA22 NEB
ZNF286B RP11-174O3.1 KRTDAP RP11-959F10.6 CTD-3105H18.14 YWHAQP7 ZSCAN10 RP4-791K14.2 DCDC2C CD55 ADAM5 SLC25A20P1 SNX31 ZNF491 GRK4 WDR49 RP11-723O4.3 TBC1D15 LDHAL6A EVPLL AP000438.4 IL31 CTSLP1 RFPL3S SLC6A13
RP11-2C24.5 RP11-1E1.2 CELF5 SLC6A3 LATS2 RP11-849F2.7 CHRNA7 AC107982.4 SLC25A30 FUNDC2P4 CCNB1IP1P1 CTB-60E11.11 FUT2BP CFAP53 IL17F DNAH17 RP11-178C3.1 RYR1 AC109829.1 RHOT1P3 MYPN EEF1DP8 CFAP161 MEIOB UBTFL6
PRX AC016831.6 RP11-564C24.1 TMEM81 FBXW10 ARSK SLC22A16 RP11-342M1.6 RPSAP52 GLT6D1 ZNF157 ZNF430 IFNA2 SPATA31H1 SPACDR KRT18P17 TNXA DCT RLN3 PSD2 GPC5 DBR1 GUCY2D UCN2 FAM47B
RP11-102M11.1 CATSPERT TMEM38A POTEI VHLL LYG2 RP11-29H23.5 CYP21A1P MCF2 IFITM10 OR4D2 GTF2B LDHC CDKL4 GRK7 CFAP45 IL17B TWF1P1 PCDHAC1 OPALIN ANKRD42 RP11-339F13.2 PCDHA8 RNF148 LRGUK
SEZ6 IFNWP2 SLC22A14 CTNNA1P1 MAK TEKT1 ZP2 ZNF425 COL20A1 SLC5A5 IFNA12P DRC3 SLC22A25 ENAM RPS27P29 NOCT RP11-644F5.15 OR2B6 KRT18P61 PCDHA13 TUBA3GP CORIN VN1R11P NWD1 FBXO24
ADCY10P1 DHX9P1 RP11-113K21.3 UCMA DIPK2A CTD-3105H18.4 GNAT1 FBXW12 TPTE2 PGBP SLC10A6 LARP4P A4GNT ATP6V1E1P1 TXNL4B SSX6P SLCO1B1 AC024937.2 SLC10A5P1 DLX2 RP11-727F15.14 RP11-876N24.1 ZBTB11 KCNJ4 VN2R3P
ZNF674 PRUNE1P1 TACC1P1 TFAMP1 AC073135.3 ANKRD18B RP11-175M2.1 RP11-432M8.15 CYP2G1P CRISP1 RP11-29H23.6 AC090286.2 RP11-429O2.1 MGAT4EP MYOZ1 MTND6P9 RP11-241F15.3 AC015922.5 CTC-559E9.13 GHC-602D8.2 PYGM AC097533.1 RP11-125O5.2 RP11-959F10.4 ZNF502
SLC39A12 CPNE9 FUT5 TEX29 LRRC36 RPL21P9 OR52B5P AP000593.5 SLC4A1AP ENTHD1 DCDC2B GPR157 TEX14 PALM2AKAP2 OR10J3 RIT2 RP11-510I21.1 RP11-434D2.11 AC093616.4 CEP44 RP4-718P11.1 BICD1P1 MED17 DRC9 RGPD3
DNAH12 RP11-137F15.1 MYO1H EIF5A2P1 RP11-169K19.1 RP11-681L4.2 POLN RP11-10I6.2 OR2K2 RSPH10B RP11-462B18.3 RBBP5 HNRNPCP1 CCDC148 SREK1IP1 LRRC8E KCNU1 SLC7A5P1 NLRP9 CTC-490E21.12 FBLN7 HSD3BP2 RP11-126M14.1 MAP1LC3B2 KRTAP5-7
FGF9 C4orf17 DMC1 AC010468.3 TPTE GUCY2F OOSP1 APPBP2 OR4K2 CFAP43 RP11-284L19.1 UBE3AP2 SLC38A2 TRIM53BP C1DP2 FXYD6P1 PAPOLB HSPA4 DEFB108D METTL6 SAMD8 MCHR2 PDZD9 FER TOX4P1
